Organism: Homo sapiens
Source: ChEA3 tissue library, circulatory
Content: genes co-expressed with the factor in samples of this tissue

Co-expressed genes (300):
EEF1A1P25, UBTFL8, TPT1P12, BDH2P1, EIF4BP2, RP11-476B13.2, RPS14P4, TPT1P11, EEF1A1P38, HNRNPA1P65, RPS2P35, GAPDHP67, RP11-342F17.1, RPL5P27, MTND6P22, RPL23AP57, EEF1A1P4, RP4-738P11.3, RP11-396M11.1, ALDH3A1, EEF1A1P12, CTD-2013N17.1, RP11-771F20.1, RPL5P18, SLC6A6,
FTH1P16, RPL23AP63, PCDH17, GS1-257G1.1, KMT5AP1, RP11-296A18.5, EEF1A1P33, RP11-58A17.2, PPIAP24, RCN1P1, RP11-33A14.3, RP11-568J23.1, RP11-706O15.8, RP5-1057J7.1, RP11-14C10.2, ST8SIA6, EMID1, GRIK5, CIMAP3, MIMS3P, CFL1P2, RPL12P15, RPL19P20, EEF1A1P29, SOX2,
RPL7P26, HMGB3P17, HNRNPA1P61, EEF1A1P28, DEGS2, PDLIM1P1, RP1-228H13.2, RPL7AP58, FXYD6, CNN2P8, JPH4, RP11-277B15.1, MTCO1P2, AC009414.1, RP11-483E23.4, RPL23AP51, AC068137.13, HNRNPH1P2, HNRNPA1P34, RPL5P9, GAPDHP46, RPL21P4, AIF1L, RPL36A-HNRNPH2, RP11-193H5.2,
RPL3P7, RP11-112J1.1, RP11-685B14.1, RP11-432F4.2, RPL7AP6, EEF1A1P19, MTND6P4, KRT18P44, PABPC1P10, RPL7P59, DYNC1I2P1, PPP1R14BP2, RP11-286H14.4, GS1-184P14.2, NACA2, FAM120A2P, BANF1P3, MSI1, HNRNPA1P63, AC092569.2, RP11-520P18.1, RPS2P2, CTC-281F24.2, FUNDC2P2, RP3-445O10.1,
RP1-292B18.1, AQP5, KBTBD6, RPL10AP6, RP11-345K20.2, RPL5P30, AP000436.4, RPL7P5, GPR62, EPAS1, GS1-44D20.1, RPL7P12, HMGB3P5, RP11-10D7.5, RPL12P19, RP11-956J14.2, DDX3P3, RP11-144C15.2, RPS4XP2, PPDPFL, RP11-488C13.1, HNRNPA1P56, RFK, TKT, FOXN3P1,
RTN3P1, HNRNPA1P69, YBX1P6, RPL7P36, RPS4XP22, ACTN4P1, RP11-23F23.3, EEF1GP3, RP11-552E4.5, RPL23AP78, ACTG1P16, RPL18P11, CPLX1, RP11-757G14.3, ADAMTS18, ACTG1P15, EEF1GP8, RPL13P12, RPS2P48, CRACDL, RP11-219G10.1, EEF1A1P32, PMCH, EEF1A1P22, ITGB4,
RPL12P13, SERBP1P3, TSPAN11, ITGA10, HNRNPA1P12, HSPA8P20, EEF1A1P9, AC000089.3, NAP1L4P3, RP13-88F20.1, RPL7AP8, EEF1A1P24, RPL7AP34, ADA2, CPNE5, RPL17P44, RPL5P5, FTH1P7, RPSAP75, AC016894.1, CTNNA1P1, BTF3P13, JAG2, SLC5A10, EIF3LP3,
HOXA10-HOXA9, CTD-2576F9.1, RP11-104D3.2, CTB-49A3.1, RPL7AP33, WDR45BP1, CTB-50L17.2, RP11-382N13.6, RP11-125H8.1, RP11-1029M24.1, HNRNPA1P21, RP11-326E7.1, RPLP0P6, EEF1A1P13, YR211F11.2, AC009963.5, CROT, RPL4P3, HOMER3, CTB-47B11.1, NAP1L1P3, GAPDHP25, EIF4A2P3, RPSAP29, FTH1P21,
EIF4BP9, FLI1, RPL21P9, HNRNPA1P47, RP11-568G20.2, EEF1B2P4, RPS15AP5, RP11-159H3.1, RP4-706A16.3, HLA-H, ANKRD19P, ACTN4P2, LDB2, GAPDHP69, GOLGA7B, RP11-352E6.2, RCC2P7, BTF3P12, RPL4P2, RPL7P47, UBE2R2, EEF1A1P17, RPL7AP7, RPS4XP8, MYRIP,
RPL7P10, WWTR1, EXOC5P1, SOX13, RP11-334E6.2, VEGFA, AC009961.2, RPL29P12, RPL17P26, RP11-459A10.1, NFIC, RP11-9L18.2, GAPDHP63, KCTD12, REC8, RP11-58K22.2, BCAM, HNRNPA1P52, RPL29P7, RPL23AP37, GLTPP1, RP11-183G22.1, C5orf24, RPS26P56, EMCN,
RP11-613G13.1, RPL12P8, AP000281.1, RPS10P27, AL135787.1, CSNK1A1L, SC22CB-1E7.1, RPS3AP9, RPL7P11, FTH1P1, RP11-553P9.1, PGDP1, RPL10P1, RSL24D1P1, TMC7, EFCC1, RPL18AP14, RP11-133K1.1, HLA-G, RPSAP67, LAP3P2, EEF1A1P7, GIPC3, RP11-100N21.1, EIF3FP1,
ATP1B3P1, TNPO1P3, RP11-574K11.31, PBX2, NRBF2P1, CRTAC1, TLE3, RPL13AP3, RP11-483K5.2, RPL17-C18orf32, SLC5A2, RP11-129H15.4, RPL7P19, RPL7P48, NR2F2, HNRNPA3P4, AC090498.1, GAPDHP41, AC019181.3, EIF4BP7, MEX3A, INO80B-WBP1, RP11-146N23.1, TMSB4XP4, EIF4A1P10

Transcription factor: FOXB1 (forkhead box B1)
